adult CCAP neuron
Drosophila melanogaster, FlyBase phenotype annotations (phenotypic class, or the anatomical structure affected)

Adult neuron that expresses CCAP (Crustacean cardioactive peptide) (FBgn0039007).

Identifier: FBbt:00111316
Parent terms: is a adult neurosecretory neuron; is a CCAP neuron; is a adult peptidergic neuron

Genes whose perturbation gives this phenotype (1):
- shep (alan shepard): shep<BG00836> (pharate adult stage) PMID:30630880
